Disease: Seckel syndrome 2
Species: Caenorhabditis elegans
Database: Alliance of Genome Resources disease annotations
Description: A Seckel syndrome characterized by growth retardation, microcephaly with impaired intellectual development, and a characteristic facial appearance that has material basis in homozygous mutation in the RBBP8 gene on chromosome 18q11.
Identifier: DOID:0070013
Synonyms: bird-headed dwarfism 2; microcephalic primordial dwarfism 2; SCKL2; Seckel-type dwarfism 2
Parent terms: is a Seckel syndrome; is a microcephaly; is a Dwarfism
Evidence codes: IEA electronic annotation

Associated genes (1):
- com-1 (DNA endonuclease activator Ctp1 C-terminal domain-containing protein): implicated via orthology, IEA based on RBBP8 (Hsa)
